# nuclear polyadenylation-dependent CUT catabolic process

Organism: Canis lupus familiaris
Source: Gene Ontology annotations
Aspect: biological process
Evidence codes: IBA biological aspect of ancestor; IEA electronic annotation

The chemical reactions and pathways occurring in the nucleus and resulting in the breakdown of a cryptic unstable transcript (CUT), initiated by the enzymatic addition of a sequence of adenylyl residues (polyadenylation) at the 3' end the target CUT.

Genes annotated directly (2):
- EXOSC10 (exosome component 10): involved in, IBA; IEA
- ZCCHC7 (zinc finger CCHC-type containing 7): involved in, IBA; IEA

Identifier: GO:0071039
Parent terms: is a nuclear RNA surveillance; is a CUT catabolic process
